# phagolysosome

Organism: Rattus norvegicus
Source: Gene Ontology annotations
Aspect: cellular component
Evidence codes: IEA electronic annotation; ISO sequence orthology; ISS sequence or structural similarity

A membrane-bounded intracellular vesicle formed by maturation of an early phagosome following the ingestion of particulate material by phagocytosis; during maturation, phagosomes acquire markers of late endosomes and lysosomes.

Genes annotated directly (2):
- Adam8 (ADAM metallopeptidase domain 8): located in, IEA; ISO
- Pla2g5 (phospholipase A2, group V): located in, ISS; ISO

Further genes annotated to more specific terms (3):
- Lamp1 (lysosome associated membrane protein 1)
- Mpeg1 (macrophage expressed 1)
- Slc48a1 (solute carrier family 48 member 1)

Identifier: GO:0032010
Parent terms: is a secondary lysosome; is a phagocytic vesicle
Child terms with annotated genes: phagolysosome membrane (3)
